Organism: Homo sapiens
Source: Harmonizome dataset PFOCR Pathway Figure Associations 2023
Set type: pathway

Genes (7):
TLR7, PDC, TRAF6, TNIP1, TNFAIP3, IRF7, IRF5

Set: PMC2896914__F2
Multiple genes involved in interferon production and regulation are associated with risk for lupus (Pathway Figure Optical Character Recognition, )
Study: PMC2896914
Link: https://pfocr.wikipathways.org/figures/PMC2896914__F2.html
